MHC class II receptor activity
Rattus norvegicus, Gene Ontology annotations

Combining with an MHC class II protein complex and transmitting the signal from one side of the membrane to the other to initiate a change in cell activity.

Identifier: GO:0032395
Parent terms: is a transmembrane signaling receptor activity; is a immune receptor activity
Aspect: molecular function
Evidence codes: ISO sequence orthology

Genes annotated directly: contributes to, ISO (4):
- Cd247 (Cd247 molecule)
- Cd3d (CD3 delta subunit of T-cell receptor complex)
- Cd3e (CD3 epsilon subunit of T-cell receptor complex)
- Cd3g (CD3 gamma subunit of T-cell receptor complex)
